Disease: parastremmatic dwarfism
Species: Homo sapiens
Database: Rat Genome Database disease ontology annotations
Description: An osteochondrodysplasia characterized by severe dwarfism, kyphoscoliosis, stiffness of large joints and bowing and twisting of lower limbs that has material basis in heterozygous mutation in the TRPV4 gene on chromosome 12q24.11.
Identifier: DOID:0111539
Synonyms: parastremmatic dysplasia
Parent terms: is a autosomal dominant disease; is a scoliosis; is a intellectual disability; is a osteochondrodysplasia; is a kyphosis; is a Dwarfism
Evidence codes: EXP inferred from experiment; IAGP association of genotype and phenotype

Genes annotated directly (1):
- TRPV4 (transient receptor potential cation channel subfamily V member 4): EXP from CTD; IAGP from OMIM; IAGP from ClinVar PMID:19232556; 1 more
